GWAS Catalog SNP-Phenotype Associations
Organism: Homo sapiens
Source: Harmonizome
SNP-phenotype association p-values curated from published GWAS

## Chronic obstructive pulmonary disease (moderate to severe)
Genes: FAM13A, CHRNA3, RIN3, SCLT1, TAFA2

## Sexual dysfunction (female)
Genes: PVALB

## Plasma amyloid beta peptide concentrations (ABx-42)
Genes: XRCC1, ANK3, KRT86, ACSS3

## Body mass (lean)
disease cluster belonging to disease group metabolic (Genetic Association Database)
Genes: TRHR

## Butyrylcholinesterase levels
A butyrylcholinesterase measurement is a quanitification of butyrylcholinesterase a non-specific cholinesterase enzyme that hydrolyses many different choline esters. It is found in liver in humans. (Experimental Factor Ontology, EFO_0004571)
Genes: BCHE, ABI2, RNPEP

## Renal function-related traits (urea)
Genes: SLC2A9, NRXN2, PKD2

## Response to platinum-based chemotherapy in non-small-cell lung cancer
Genes: CMKLR1

## Atrioventricular conduction
Genes: SCN10A, LOC101927156, RNF19A

## Crohn's disease and celiac disease
Genes: PUS10

## Resistin levels
Is a quantification of resistin, a cytokine secreted by immune and epithelial cells in human and associated with obseity and type II diabetes by some studies (Experimental Factor Ontology, EFO_0004819)
Genes: FYB2, RETN

## Creutzfeldt-Jakob disease (variant)
Genes: PRNP, MTMR7, PKNOX2

## Arthritis (juvenile idiopathic)
disease cluster belonging to disease group immune (Genetic Association Database)
Genes: TSBP1, TIMMDC1, JMJD1C, REEP3, VTCN1

## Adverse response to chemotherapy (neutropenia/leucopenia) (paclitaxel + carboplatin)
Genes: FGD6, LRRC8B, KAZN, LOC102723507

## Follicular lymphoma
A non-Hodgkin lymphoma that is characterized as an indolent non-Hodgkin's lymphoma and has_material_basis_in follicle center B-cells (centrocytes and centroblasts). (Human Disease Ontology, DOID_0050873)
Genes: GRAMD1B

## IgM levels
Is a quantification of immunoglobulin M, an antibody produced by B cells. (Experimental Factor Ontology, EFO_0004993)
Genes: FXR2

## Plasma omega-6 polyunsaturated fatty acid levels (dihomo-gamma-linolenic acid)
Genes: TLR4

## Coagulation factor levels
Genes: ABO, PROCR, STXBP5, VWF

## Circulating myeloperoxidase levels (serum)
Genes: CFH, NOTCH4, SIRPB2, GALNT2

## Metabolite levels (HVA/5-HIAA ratio)
Genes: ANKS1B, PAX6-AS1, TRAP1, PTPRG, LOC101927056

## Adverse response to chemotherapy (neutropenia/leucopenia) (5-fluorouracil)
Genes: LOC101928667

## Nevirapine-induced rash
Genes: CCHCR1, POLR3G

## IgG levels
Genes: IGH, TNFRSF13B

## Mammographic density
disease cluster belonging to disease group other (Genetic Association Database)
Genes: ZNF365

## Hippocampal sclerosis of aging
age-related neuropathological condition with severe neuronal cell loss and gliosis in the hippocampus (Experimental Factor Ontology, EFO_0005678)
Genes: ABCC9

## Ischemic stroke
Genes: NAA25, PARK7, SPSB4, SHISA6

## Breast cancer in BRCA2 mutation carriers
Genes: FGFR2

## Hip bone size
Is a quantification of the size of a human hip bone. (Experimental Factor Ontology, EFO_0004844)
Genes: PLCL1

## Methotrexate clearance (acute lymphoblastic leukemia)
Genes: SLCO1B1

## Glomerular filtration rate
measurement of the flow rate of filtered fluid through the kidney, calculated either by comparative measurements of substances in the blood and urine, or estimated from a blood test (Experimental Factor Ontology, EFO_0005208)
Genes: SLC13A3, ALMS1P1, SHROOM3

## Adverse response to chemotherapy (neutropenia/leucopenia) (paclitaxel)
Genes: LRRC8B, MATN2, SIT1, GAS7, ERGIC1

